positive regulation of protein deubiquitination (GO:1903003)
Mus musculus, miEAA, GO Annotations indirect mature

microRNAs (12):
mmu-miR-126a-5p mmu-miR-1933-3p mmu-miR-19b-3p mmu-miR-27a-5p mmu-miR-297a-5p mmu-miR-297b-5p mmu-miR-297c-5p mmu-miR-3097-3p mmu-miR-434-3p mmu-miR-5119 mmu-miR-675-3p mmu-miR-717
